microRNA set: Cd69
Species: Mus musculus
Database: miEAA, miRTarBase mature

microRNAs (16):
mmu-miR-466q, mmu-miR-1953, mmu-miR-1897-5p, mmu-miR-3069-3p, mmu-miR-410-3p, mmu-miR-137-3p, mmu-miR-325-3p, mmu-miR-32-5p, mmu-miR-367-3p, mmu-miR-363-3p, mmu-miR-25-3p, mmu-miR-181a-5p, mmu-miR-344d-3p, mmu-miR-92a-3p, mmu-miR-344e-3p, mmu-miR-92b-3p
